FLT4
Homo sapiens, miEAA, miRTarBase mature

microRNAs (2):
hsa-miR-1236-3p hsa-miR-331-3p
